Organism: Mus musculus
Source: miRecords validated targets

Validated targets (1):
- Celf2 (CUGBP, Elav-like family member 2): PMID 20708014

microRNA: mmu-mir-451
